# aconitate decarboxylase activity

Organism: Mus musculus
Source: Gene Ontology annotations
Aspect: molecular function
Evidence codes: IBA biological aspect of ancestor; IDA direct assay; IEA electronic annotation; IMP mutant phenotype; ISO sequence orthology

Catalysis of the reaction: cis-aconitate + H+ = CO2 + itaconate.

Genes annotated directly (1):
- Acod1 (aconitate decarboxylase 1): enables, IDA PMID:23610393; IMP PMID:30635240; IDA PMID:31548418; IEA; 2 more

Identifier: GO:0047613
Parent terms: is a carboxy-lyase activity
